# PMC2901320__F5

Organism: Homo sapiens
Source: Harmonizome dataset PFOCR Pathway Figure Associations 2023
Set type: pathway

CXCR4 pathway is affected in CD34+ cells from CAD patients (Pathway Figure Optical Character Recognition, )

Genes (9):
- RAC1 (Rac family small GTPase 1)
- VAV1 (vav guanine nucleotide exchange factor 1)
- FYN (FYN proto-oncogene, Src family tyrosine kinase)
- ELK1 (ETS transcription factor ELK1)
- HRAS (HRas proto-oncogene, GTPase)
- STAT3 (signal transducer and activator of transcription 3)
- JAK2 (Janus kinase 2)
- CXCR4 (C-X-C motif chemokine receptor 4)
- CRK (CRK proto-oncogene, adaptor protein)

Study: PMC2901320
Link: https://pfocr.wikipathways.org/figures/PMC2901320__F5.html
